Organism: Caenorhabditis elegans
Source: WormEnrichr library Coexpression Predicted GO Cellular Component 2018
Set type: genes predicted for the term from their co-expression with genes already linked to it

Genes (200):
aars-1, abcf-3, adr-1, alkb-8, apc-1, apc-17, aspm-1, atad-3, atl-1, atm-1, bmk-1, bop-1, C37H5.5, catp-6, cdk-11.1, clk-2, clsp-1, cmtr-1, cpsf-1, cra-1, cua-1, dcaf-1, dcr-1, ddb-1, ddx-19,
depd-5, dhc-1, dis-3, dna-2, dnc-1, dog-1, drh-3, eat-3, eel-1, ego-1, elpc-2, emb-30, emb-4, evl-14, F23B12.7, F46F11.1, F52C6.3, F54B3.1, F55F8.3, fbf-2, fcd-2, figl-1, fln-1, fzo-1, gcn-1,
gcn-2, gfm-1, gldi-1, gmps-1, gon-4, gop-1, gro-1, H06I04.3, him-1, him-6, hpo-29, htp-3, iars-2, jmjd-1.2, K02F3.12, K04C2.2, K05C4.5, klp-12, klp-19, larp-1, lars-2, let-363, let-418, let-716, let-765,
lin-13, lpd-6, M116.5, mac-1, mars-1, mel-28, mes-3, met-2, mog-7, morc-1, mre-11, mrpl-38, mrpl-45, msh-5, mtcu-2, mtm-1, mtr-4, mtrf-1L, mut-14, mut-7, nath-10, nfi-1, nfx-1, ngp-1, nmy-2,
nol-10, nol-14, nol-53, nol-6, npp-10, npp-15, nrde-1, nrde-2, nsun-1, nsun-2, nsun-5, ocrl-1, parg-1, parn-1, phka-1, pik-1, pole-1, prde-1, pro-1, pro-2, pro-3, prp-3, prp-8, psme-4, puf-12,
qars-1, R05D3.12, rad-50, rbd-1, rbm-28, rcq-5, rde-1, rgr-1, rha-1, rha-2, rme-8, rpb-2, rpc-1, rpoa-1, rpoa-2, rpom-1, rrf-3, rrp-1, rrsr-1, rtel-1, sart-3, scc-3, sel-2, sftb-1, sin-3,
smc-3, smc-4, smc-5, smc-6, smg-1, smg-3, spd-1, spd-5, spr-5, spt-5, ssl-1, syf-1, T05H10.1, T20B12.3, taf-1, tag-151, tcer-1, teg-4, tftc-1, tim-1, toe-1, top-3A, top-3B, tra-2, trr-1,
ubr-4, ubr-5, utp-14, utp-20, vars-1, vps-16, W06E11.1, wrn-1, xpd-1, xpo-3, Y41C4A.9, Y45F10D.7, Y52B11A.10, Y53C12B.1, Y53G8AR.8, Y54E10A.11, Y54E2A.4, Y61A9LA.10, ythc-2, zhit-3, zim-3, ZK1127.4, ZK1127.5, znfx-1, zyg-9

Gene list: 90S preribosome (GO:0030686)
